NME6
Homo sapiens, miEAA, NPInter mature

microRNAs (17):
- hsa-miR-670-5p
- hsa-miR-4458
- hsa-miR-3180-3p
- hsa-miR-3154
- hsa-miR-98-5p
- hsa-miR-1253
- hsa-miR-4254
- hsa-miR-4500
- hsa-miR-525-3p
- hsa-miR-940
- hsa-miR-654-3p
- hsa-miR-1265
- hsa-miR-760
- hsa-miR-520a-3p
- hsa-miR-544b
- hsa-miR-543
- hsa-miR-3185
